Organism: Homo sapiens
Source: miEAA, GO Annotations indirect mature

microRNAs (92):
hsa-miR-764 hsa-miR-6862-3p hsa-miR-518a-5p hsa-miR-4676-5p hsa-miR-548d-5p hsa-miR-548ab hsa-miR-744-5p hsa-miR-548h-5p hsa-miR-1470 hsa-miR-548j-5p hsa-miR-6785-5p hsa-miR-4668-3p hsa-miR-149-3p hsa-miR-3162-3p hsa-miR-548ad-5p hsa-miR-548b-5p hsa-miR-548o-5p hsa-miR-5582-5p hsa-miR-8062 hsa-miR-548ae-5p hsa-miR-6825-5p hsa-miR-4790-3p hsa-miR-570-3p hsa-miR-4667-3p hsa-miR-7844-5p
hsa-miR-3714 hsa-miR-487b-5p hsa-miR-3163 hsa-miR-4650-3p hsa-miR-6865-3p hsa-miR-6882-3p hsa-miR-489-3p hsa-miR-548ak hsa-miR-548ar-5p hsa-miR-548i hsa-miR-124-3p hsa-miR-1179 hsa-miR-6508-5p hsa-miR-548aq-5p hsa-miR-559 hsa-miR-5585-3p hsa-miR-548a-5p hsa-miR-323a-3p hsa-miR-9500 hsa-miR-2277-5p hsa-miR-4732-5p hsa-miR-3620-3p hsa-miR-6797-5p hsa-miR-661 hsa-miR-7112-5p
hsa-miR-1245a hsa-miR-3529-5p hsa-miR-548ap-5p hsa-miR-552-3p hsa-miR-506-3p hsa-miR-548as-5p hsa-miR-379-5p hsa-miR-19b-3p hsa-miR-4469 hsa-miR-129-5p hsa-miR-548n hsa-miR-148b-3p hsa-miR-6784-3p hsa-miR-548y hsa-miR-548bb-5p hsa-miR-4728-5p hsa-miR-575 hsa-miR-4479 hsa-miR-548c-5p hsa-miR-4699-5p hsa-miR-548am-5p hsa-miR-186-5p hsa-miR-3116 hsa-miR-19a-3p hsa-miR-527
hsa-miR-3973 hsa-miR-487a-5p hsa-miR-3910 hsa-miR-548l hsa-miR-548w hsa-miR-8079 hsa-miR-1910-5p hsa-miR-548au-5p hsa-miR-6883-5p hsa-miR-4451 hsa-miR-8067 hsa-miR-548ay-5p hsa-miR-193b-3p hsa-miR-485-5p hsa-miR-4780 hsa-miR-1249-5p hsa-miR-374b-3p

microRNA set: positive regulation of triglyceride catabolic process (GO:0010898)
